Organism: Saccharomyces cerevisiae S288C
Source: Alliance of Genome Resources disease annotations
Evidence codes: IEA electronic annotation

Associated genes (1):
- YOL075C (uncharacterized protein): implicated via orthology, IEA based on ABCG8 (Hsa)

Disease: sitosterolemia 1
A sitosterolemia that has material basis in homozygous or compound heterozygous mutation in the ABCG8 gene on chromosome 2p21.
Identifier: DOID:0070634
Synonyms: STSL1
Parent terms: is a sitosterolemia
